negative regulation of cell cycle G2/M phase transition
Sus scrofa, Gene Ontology annotations

Any signaling pathway that decreases or inhibits the activity of a cell cycle cyclin-dependent protein kinase to modulate the switch from G2 phase to M phase of the cell cycle.

Identifier: GO:1902750
Synonyms: down regulation of cell cycle G2/M phase transition; down-regulation of cell cycle G2/M phase transition; downregulation of cell cycle G2/M phase transition
Parent terms: is a negative regulation of cell cycle phase transition; is a regulation of cell cycle G2/M phase transition
Regulates: negatively regulates cell cycle G2/M phase transition
Child terms with annotated genes: negative regulation of G2/M transition of mitotic cell cycle (53); negative regulation of G2/MI transition of meiotic cell cycle (3)
Aspect: biological process
Evidence codes: IEA electronic annotation

Genes annotated directly (1):
- ATF5 (activating transcription factor 5): involved in, IEA

Further genes annotated to more specific terms (53):
- ABRAXAS1 (abraxas 1, BRCA1 A complex subunit)
- ATM (ATM serine/threonine kinase)
- ATR (ATR serine/threonine kinase)
- AURKB (aurora kinase B)
- AVEN (apoptosis and caspase activation inhibitor)
- BABAM1 (BRISC and BRCA1 A complex member 1)
- BABAM2 (BRISC and BRCA1 A complex member 2)
- BLM (BLM RecQ like helicase)
- BRCA1 (BRCA1 DNA repair associated)
- BRCC3 (BRCA1/BRCA2-containing complex subunit 3)
- BRSK1 (BR serine/threonine kinase 1)
- CDKN1A (cyclin dependent kinase inhibitor 1A)
- CHEK1 (checkpoint kinase 1)
- CHFR (checkpoint with forkhead and ring finger domains)
- CLSPN (claspin)
- DONSON (DNA replication fork stabilization factor DONSON)
- DTL (denticleless E3 ubiquitin protein ligase homolog)
- ETAA1 (ETAA1 activator of ATR kinase)
- FOXN3 (forkhead box N3)
- FZR1 (fizzy and cell division cycle 20 related 1)
- GPR132 (G protein-coupled receptor 132)
- GTPBP4 (GTP binding protein 4)
- HEXIM2 (HEXIM P-TEFb complex subunit 2)
- HUS1 (HUS1 checkpoint clamp component)
- IER3 (immediate early response 3)
- INTS3 (integrator complex subunit 3)
- MBTPS1 (membrane bound transcription factor peptidase, site 1)
- MIIP (migration and invasion inhibitory protein)
- MRE11 (MRE11 homolog, double strand break repair nuclease)
- MRNIP (MRN complex interacting protein)
- NABP1 (nucleic acid binding protein 1)
- NABP2 (nucleic acid binding protein 2)
- NAE1 (NEDD8 activating enzyme E1 subunit 1)
- NBN (nibrin)
- NOP53 (NOP53 ribosome biogenesis factor)
- PABIR1 (PP2A Aalpha (PPP2R1A) and B55A (PPP2R2A) interacting phosphatase regulator 1)
- PDIK1L (PDLIM1 interacting kinase 1 like)
- PKMYT1 (protein kinase, membrane associated tyrosine/threonine 1)
- PLK1 (polo like kinase 1)
- RAD21 (RAD21 cohesin complex component)
- RINT1 (RAD50 interactor 1)
- STK35 (serine/threonine kinase 35)
- TAOK1 (TAO kinase 1)
- TAOK2 (TAO kinase 2)
- TAOK3 (TAO kinase 3)
- TICRR (TOPBP1 interacting checkpoint and replication regulator)
- TOPBP1 (DNA topoisomerase II binding protein 1)
- TRIM39 (tripartite motif containing 39)
- UIMC1 (ubiquitin interaction motif containing 1)
- VPS4A (vacuolar protein sorting 4 homolog A)
- WEE1 (WEE1 G2 checkpoint kinase)
- ZFYVE19 (zinc finger FYVE-type containing 19)
- ZNF830 (zinc finger protein 830)
